Organism: Homo sapiens
Source: Harmonizome dataset GO Biological Process Annotations 2023
Set type: biological process
Association: gene-biological process associations from curated gene annotations
Measurement: association by literature curation

Genes (9):
- ABCE1 (ATP binding cassette subfamily E member 1)
- APEH (acylaminoacyl-peptide hydrolase)
- ETF1 (eukaryotic translation termination factor 1)
- GFM2 (GTP dependent ribosome recycling factor mitochondrial GFM2)
- GSPT1 (G1 to S phase transition 1)
- GSPT2 (G1 to S phase transition 2)
- MRPL58 (mitochondrial ribosomal protein L58)
- MTRF1 (mitochondrial translation release factor 1)
- MTRF1L (mitochondrial translation release factor 1 like)

Set: translational termination
The process resulting in the release of a polypeptide chain from the ribosome, usually in response to a termination codon (UAA, UAG, or UGA in the universal genetic code). (Gene Ontology, GO_0006415)
Link: http://amigo.geneontology.org/amigo/term/GO_0006415
